RNA repair
Pseudomonas aeruginosa PAO1, Gene Ontology annotations

Any process that results in the repair of damaged RNA.

Identifier: GO:0042245
Parent terms: is a RNA metabolic process
Aspect: biological process
Evidence codes: IBA biological aspect of ancestor

Genes annotated directly (1):
- PA4583 (hypothetical protein): involved in, IBA
